OSR2 (odd-skipped related transciption factor 2)
Homo sapiens, ChEA3 tissue library, brain

Content: genes co-expressed with the factor in samples of this tissue

Co-expressed genes (300):
AF213884.1 TBX15 RP11-340I6.4 RSL24D1P6 RPL23AP10 KRT18P23 RPL19P14 CTC-235G5.2 DEFB109B RPL5P31 C1QTNF7 PCDH18 GTF2F2P1 CPED1 FOXL2NB PRRX2 RP5-1068B5.1 RP11-317B17.4 ARHGAP24 RBM43P1 MATN4 LRRC37A3 ZP3RP NBPF22P PYCARD
PITRM1 SLC2A2 FHIP1B PCNPP3 COL12A1 ADGRA2 COL1A2 VASN TWIST1 CTD-2244C20.1 COL5A2 PRRX1 WNT5A HMGN2P6 EDNRA BANF2 KB-1247B1.1 KANK2 RBP5 PCOLCE AC013439.4 P4HB EMILIN1 COL5A1 NIBAN2
COL6A3 PDGFRB FBN1 COL3A1 TRGVB DDR2 CAVIN1 QRFP NPR3 LGALS1 RRBP1 S100A6 CAPN6 RP11-70F11.2 COL6A2 TGFB1 EHD2 NDUFB4P11 COL1A1 PHLDB2 ACTN4 PLAC8L1 OLFML2B PLP2 CXCL12
SDCBPP3 ELOCP19 FXYD5 TWIST2 LOXL1 LDHAP3 RP11-336N8.2 PPIB TSTD2 TAGLN2 SSC5D MYOF MC3R ST13P5 SEC61A1 MFAP4 FKBP10 EHBP1L1 COG5 SERTAD4 CALR TBX18 VCAN IRAK1 NID2
SERPINH1 IGFBP4 XRCC6P2 MYO1C FLNA CD248 NID1 LAMB1 SLC4A2 HOXD11 FBLN1 PIEZO1 CH17-258A22.4 RP11-174O3.1 RARG HFM1 PRR22 AHR PLOD2 COL14A1 RHOC COL6A1 LHFPL2 TCIRG1 GLIS1
ZC3H3 TRAM2 KIRREL1 GJD3 TXNDC5 CD109 COPZ2 FSTL1 TRAM1 MGAT1 LDHAP4 ITGA3 ECE1 EEF1A1P42 LOXL2 RPL12P11 CAVIN3 CAV1 TPM4 GDPD3 RPL23AP24 TLN1 TGFB3 SHC1 HDLBP
PLOD1 GANAB SMIM1 IGFBP6 TMCO4 MEOX2 RP11-524C21.1 FBLN2 SEC23IP PDIA3 ZBTB17 ZW10 SCARF2 MYH9 ITGA5 UCN2 ITPR3 DCN ACTN1 S100A3 FOXL1 FLNB XPNPEP2 TBX2 EIF4G1
MSN CAPN2 MARVELD1 S100A11 RP11-549L6.2 HGF EIF3B CLEC5A CSPG4 KRT80 C9orf43 HMCN1 PXN S100A16 ITPKC COL16A1 LASP1 MYOD1 G6PD RP11-544A12.5 COL15A1 PKM MME PFN1 RP11-443P15.2
MSC RPL35P2 EMP3 SURF4 MMP2 FN1 HTRA3 ZNF658 MYL9 AC005776.1 CLEC11A CNGB3 RPL7P13 RPL12P39 WDR1 ASPH LTBP4 THBS1 HOXD13 SIX2 CDON CD151 ITGA8 PTTG2 TBC1D2B
MXRA5 GRN LRRC59 RNF138P1 PTGS2 SMR3B PTGER2 RPL7AP7 CHPF2 RPEP3 PLOD3 ZYX PRKCQ OLFML2A TMED9 HCG4P7 CHERP ISLR PXDN CLIC4 LAMA4 EFEMP2 MVP KDELR2 RAVER1
STEAP3 RPL23AP55 RBM8A SBNO2 SYDE1 SHLD2 PERM1 FBN2 COL21A1 PLEKHG4 PRKCSH SERPINA6 RP11-495P10.9 FLNC SEC24D GALNT2 MMP14 BGN GREM1 HSPE1P6 FOXD1 ZNF223 RP11-255I10.1 FURIN CREB3L1
BCL9L BMP1 CTB-60B18.22 EMP1 REXO1L6P AKR1C7P RP5-867C24.1 TGFBR2 ACRV1 COL7A1 ASPN SNAI2 TSPO MYOCD NQO1 EOGT RP1-303A1.1 ADAM12 HOXC10 SND1 TBX3 SCFD2 CLDN16 PTMAP3 AKT1
